# hsa-miR-132-3p (part 2 of 2)

Organism: Homo sapiens
Source: DIANA-TarBase v9

Targets supported by HITS-CLIP, Microarrays, continued:
- AASDHPPT (aminoadipate-semialdehyde dehydrogenase-phosphopantetheinyl transferase)
- NDUFB10 (NADH:ubiquinone oxidoreductase subunit B10)
- CC2D1B (coiled-coil and C2 domain containing 1B)
- TRIM23 (tripartite motif containing 23)
- VDAC2 (voltage dependent anion channel 2)
- MAGT1 (magnesium transporter 1)
- CCN2 (cellular communication network factor 2)
- CTDSPL2 (CTD small phosphatase like 2)
- APP (amyloid beta precursor protein)
- SOX11 (SRY-box transcription factor 11)
- ANKRD28 (ankyrin repeat domain 28)
- DAAM1 (dishevelled associated activator of morphogenesis 1)
- PLSCR1 (phospholipid scramblase 1)
- KAT14 (lysine acetyltransferase 14)
- UBE2W (ubiquitin conjugating enzyme E2 W)
- FAT3 (FAT atypical cadherin 3)
- SH3BP5 (SH3 domain binding protein 5)
- EIF2S3 (eukaryotic translation initiation factor 2 subunit gamma)
- PAIP2 (poly(A) binding protein interacting protein 2)
- HBEGF (heparin binding EGF like growth factor)
- LRRC40 (leucine rich repeat containing 40)
- STAU1 (staufen double-stranded RNA binding protein 1)
- GXYLT2 (glucoside xylosyltransferase 2)
- SEC61A1 (SEC61 translocon subunit alpha 1)
- SPTSSA (serine palmitoyltransferase small subunit A)
- FAM199X (family with sequence similarity 199, X-linked)
- FRMD6 (FERM domain containing 6)
- NBN (nibrin)
- NAT10 (N-acetyltransferase 10)
- TMEM41B (transmembrane protein 41B)
- VPS13D (vacuolar protein sorting 13 homolog D)
- ACTR2 (actin related protein 2)
- CHL1 (cell adhesion molecule L1 like)
- ARHGAP29 (Rho GTPase activating protein 29)
- CCDC71L (coiled-coil domain containing 71 like)
- CD164 (CD164 molecule)
- SSR3 (signal sequence receptor subunit 3)
- ZMYND11 (zinc finger MYND-type containing 11)
- SMCHD1 (structural maintenance of chromosomes flexible hinge domain containing 1)
- OSBPL8 (oxysterol binding protein like 8)
- TBC1D9 (TBC1 domain family member 9)
- EPHA4 (EPH receptor A4)
- NAB1 (NGFI-A binding protein 1)
- SNX7 (sorting nexin 7)
- CALU (calumenin)
- MAP1B (microtubule associated protein 1B)
- PSMD12 (proteasome 26S subunit, non-ATPase 12)

Targets supported by HITS-CLIP, Microarrays, PAR-CLIP (28):
ARF6, BBX, CAMSAP2, CSDE1, CSTF2T, DDX47, EMP1, FBXO28, FZD6, LGR4, LMNB1, MAP3K3, MDFIC, MEF2A, MMGT1, MTPN, MYB, NET1, PSMA2, RAD21, RASA1, RTF1, THBS1, TMEM87A, USP38,
ZNF148, ZNF516, ZNF652

Targets supported by HITS-CLIP, Microarrays, PAR-CLIP, qCLASH (1):
FERMT2

Targets supported by HITS-CLIP, PAR-CLIP (426):
PAN3 LRP6 DSC2 FBRSL1 CHCHD10 NFYA NACC2 ATP1A3 TENT5C ZBTB10 SOX4 FOXN3 MARK3 MDC1 C19orf47 ATP5F1A ALG2 CHP1 MED13L ARF1 AQR SF3B3 RAD54L2 KMT2E DOT1L
ID1 MIDEAS ITGAV MMS19 ACVR2B SLC29A1 SRCAP HNRNPM CHEK1 ERLIN1 ZNF292 ZBED6 MLLT6 PLOD1 PPIB ANKRD40 EIF4A2 ZNF24 TMEM248 DYNLL2 TET3 ZYX PSMB2 UBA2 GARS1
ILF2 ADIPOR2 PURB IL6R ZNF106 KLHL11 IPO7 HNRNPA3 IRS1 TBL1XR1 XPOT SERBP1 CLIC1 MAPKAPK2 CLINT1 UBXN7 LOC128125822 TMEM181 CELSR2 AHCYL1 BCL2L11 FLNB MARS1 PAPOLA GABPB1
RNF41 HSPD1 ABLIM1 TAOK1 ADAR BTG2 LUC7L3 BRD2 ATP2C1 CAND1 BPTF PLEKHB2 PPP3CA PCNX1 RAB6A ZMIZ1 TTLL4 TJAP1 MAPK1 IARS2 DDX6 DBN1 SETD5 CCT5 PTEN
KMT2D FNDC3B KEAP1 NAA50 DCUN1D3 BUB3 FTSJ3 NOL6 ABHD2 PPP2R5E ASB6 MYO6 UBE2R2 FBXW11 CPSF6 EIF4G1 PDE7A SON TXLNG PUM1 ADNP SUPT4H1 CEMIP2 PITHD1 NR3C1
SGCB ZFC3H1 RANBP6 SREBF1 GBF1 NRP1 PTBP3 CDC25B MED13 HSP90AA1 NUP205 TOP2A MSL1 CKAP2 TMEM178B RAB14 RCC1 SETD1B HERC1 BLTP2 OLFM1 CDYL RPS3 TAF15 DYNC1LI2
RIMS3 PAFAH1B1 HECTD1 PEA15 NFIX JADE2 SSX2IP PNRC2 CKAP5 JADE1 ZZEF1 SEMA6D SPINDOC ARRDC3 MLF2 SYNCRIP CCDC117 CBL FEM1B GOLGB1 DDX24 TAF4 KCMF1 ZDHHC18 DNAJB9
NUFIP2 DHCR7 ETF1 DNMT1 SLC25A28 KLHDC3 EXTL2 NSD1 PRDM4 SAMD8 MFAP1 PPP2CB USP34 SDHC KPNB1 PLAGL2 PPT1 GSK3B SMAD5 GLT8D1 PXN PCGF5 MLEC DCTN1 DYNC1H1
TMED2 ZFX RNF4 DCP2 PRRC2C MAPK6 COL6A2 AGO2 FBXO11 PRPF8 PALS1 STK4 AHSA1 EP300 DNAJA2 PTPRK ANKRD52 RPN1 PANK3 GLG1 PPFIA3 ARID1A PSMD1 TRERF1 SQOR
DST PPP1CC RBBP7 PSMD11 ARPC3 KIAA0232 NUCKS1 MYO1D PTTG1 GOLM1 REEP3 CTNND1 KDM6B NKTR CALM1 PSME3 DAG1 VCPIP1 NDUFA9 WDR26 PLXNA1 SFT2D2 SMG1 SUPT16H EDC3
BACH2 SGMS2 HDLBP RNF11 CLTC FBXO45 ABL2 GCN1 ASH1L FZD1 RNF40 LLGL2 HIPK2 MRPL4 RALGAPB SMC1A SMARCD1 SSH1 BMI1 HSPA8 MAPK3 TOR1AIP2 TADA2B NF1 PABIR2
SLC25A36 SPPL3 SPTBN1 SEC24C SLC38A2 LMTK2 ZMYM2 KIDINS220 MDH1 UHMK1 SRPRA ZNF804A LNPEP HUWE1 LRRC8B MBNL1 RNF144B PDS5B VCP DSP TOR1B CNBP DENND1B UBE2G1 GNE
TMED4 ZFHX3 TIMM9 ANLN BRD10 DDAH2 PLXNB2 ZBTB20 KAT6A KIF23 PPP1R12A ANKRD17 RRM2B E2F5 SMARCD2 MAPK8 ARFGEF1 TMCO1 TP53INP2 FLNA RNF227 WDR73 CSNK1A1 CAPZB SNRNP200
LMO4 YWHAG RBM14 GRB2 STX3 KIF5C BAZ2A ATP2B4 YWHAH MT-ND5 EFNB2 ETNK1 POLD2 RO60 VAMP3 FZD5 KIF20B RER1 TXNL1 KMT2C ICE1 ANKRD44 ABR TMED8 PKN3
LSG1 ALKBH5 STK38L HIVEP1 SKP2 ASCC3 NUP188 CEP135 CHD1 SETX MKRN2 MMADHC PCNP TMEM59 PDCD11 FAT1 AK3 LAPTM4B CMIP G3BP1 TNPO3 STK40 FBXW5 FURIN ARHGAP1
TPR ATP11A CELF1 ADNP2 BIRC5 ATP5PF ZNF268 PRMT1 PLEKHM2 NFAT5 ARHGAP5 E2F3 KRR1 MIER3 SP1 AVL9 BBC3 SELENOI XPO1 HAUS2 ESRP2 ZFYVE1 TFDP1 KMT2A CCNT2
BAX IARS1 HNRNPR TRRAP SNTB2 ZMYND8 GMPS SERP1 PPM1G RIC1 KLF6 POC1B-GALNT4 ABCF1 ATP5F1D IDH1 SLC25A3 FBXO7 ANP32E KLHL15 UBR5 LEMD3 SIRT1 ENPP4 CCNY OGA
ARID5B

Targets supported by HITS-CLIP, PAR-CLIP, qCLASH (1):
YAP1

Targets supported by HITS-CLIP, Western Blot (1):
- FN1 (fibronectin 1)

Targets supported by HITS-CLIP, qCLASH (3):
TRIB1 GALNT4 AP4E1

Targets supported by Luciferase Reporter Assay, Microarrays, Western Blot, qPCR (1):
- RB1 (RB transcriptional corepressor 1)

Targets supported by Microarrays (177):
ACAD9, ACKR3, ADAMTSL1, ADGRF4, ADH1A, AHCY, ALK, ANKRD29, ANP32D, ANXA4, APOBEC3C, ARFIP1, ARL13B, ARL14EP, ARL6IP6, ARR3, ATP1B4, ATP6V0E1, B3GAT1, BLOC1S4, BNIP2, BRI3, C1D, C22orf39, C8orf33,
CA1, CASP7, CCDC71, CCDC82, CD55, CDH3, CFTR, CHRNA5, CMTM3, CMTR2, CNTNAP1, COX8C, CR2, CST9L, CYP26A1, CYP2E1, DEPDC7, DHFR, DHFR2, DLST, DMGDH, DOCK10, DPYSL2, DUSP9, ECT2,
EFR3B, EMILIN3, EOGT, ESYT2, EXOC5, EYA4, FABP7, FAM114A2, FAM221B, FAM81A, FANK1, FAT4, FBN3, FBXO30, FGF22, FKBP10, FRY, FUT1, GCLM, GCNT1, GJE1, GK, GNL3L, GSTCD, HACD3,
HMBOX1, HNRNPA0, IGFBP3, IGSF11, IMPA1, INPP5K, INTS3, INTS8, ITM2C, KBTBD3, KCTD4, KCTD6, KIF11, KIR3DL1, KIR3DL2, KRAS, KRT6C, KRTAP4-11, LCA5, LFNG, LIG4, LOXL1, LY96, MACIR, MAP1LC3B,
METTL22, METTL2B, MMP13, MTCL1, MTMR1, MTMR10, MUC13, MUC17, NCOA7, NCS1, NFE2L2, NGFR, NIPSNAP2, NVL, OAS2, OPN3, ORMDL2, PAG1, PDCD4, PEX19, PIP5K1A, PLA2G4C, PLAU, PLPBP, POLK,
PPP1R14B, PPP3R1, PPRC1, PRKX, PRR5L, PRSS22, PRX, RAB18, RAB27A, RAB6B, RBM7, RILPL1, RMI1, RNF128, RNF182, RTEL1, RTN4, S100A1, S100A2, SAMSN1, SCCPDH, SFXN2, SH3BGRL, SLC17A5, SLC23A1,
SLC9A6, SMAD4, SMN1, SMN2, SOCS2, SP3, SPAST, STC1, STMN1, SUDS3, SYNDIG1L, SYNE3, SYT14, TFPI, TMEM14A, TMEM47, TMT1B, TNFRSF17, TNFRSF6B, TRIM36, UNG, WHR1, WNT3A, WT1, ZC3H7B,
ZDHHC2, ZNF236

Targets supported by Microarrays, PAR-CLIP (23):
- CRK (CRK proto-oncogene, adaptor protein)
- YKT6 (YKT6 vesicular SNARE protein)
- ANP32A (acidic nuclear phosphoprotein 32 family member A)
- NAP1L1 (nucleosome assembly protein 1 like 1)
- RIPK2 (receptor interacting serine/threonine kinase 2)
- MIS12 (MIS12 kinetochore complex component)
- NR1D2 (nuclear receptor subfamily 1 group D member 2)
- CILK1 (ciliogenesis associated kinase 1)
- EBPL (EBP like)
- MIDN (midnolin)
- RRN3 (RNA polymerase I transcription factor RRN3)
- GATA3 (GATA binding protein 3)
- RRS1 (regulator of ribosome synthesis 1)
- DAZAP2 (DAZ associated protein 2)
- DCBLD2 (discoidin, CUB and LCCL domain containing 2)
- TUSC2 (tumor suppressor 2, mitochondrial calcium regulator)
- PNKD (PNKD metallo-beta-lactamase domain containing)
- ETNK2 (ethanolamine kinase 2)
- MEX3C (mex-3 RNA binding family member C)
- API5 (apoptosis inhibitor 5)
- OTULIN (OTU deubiquitinase with linear linkage specificity)
- CNST (consortin, connexin sorting protein)
- PIGW (phosphatidylinositol glycan anchor biosynthesis class W)

Targets supported by Microarrays, PAR-CLIP, qCLASH (1):
- SLC7A5 (solute carrier family 7 member 5)

Targets supported by PAR-CLIP (789):
AAMP, AAR2, ABCB8, ABHD14A-ACY1, ACOT8, ACOT9, ACSL4, ACTG1, ACTR8, ADAM15, ADCY6, ADCY9, ADH5, ADRA1B, AFF1, AFMID, AHDC1, AHNAK, AKAP12, AKT3, ALCAM, ALDH18A1, ALDH1A3, ALDH9A1, ALMS1,
AMOTL1, ANAPC7, ANKFY1, ANKLE2, ANKRD11, ANO1, ANXA11, ANXA7, AOC3, AP4M1, APBB2, ARB2A, ARHGAP45, ARHGEF17, ARHGEF2, ARID2, ARIH1, ARK2N, ARPP19, ASB1, ASB3, ASF1B, ASPH, ASXL1, ASXL2,
ATG13, ATG4B, ATP2A2, ATP5F1B, ATP5MC2, ATP6V0D1, ATP6V1E1, ATP9A, ATP9B, ATXN1L, ATXN2L, ATXN7L3B, AURKB, AXL, B4GALNT1, B4GALNT3, BACC1, BAG1, BAG5, BATF, BCL2L1, BCL2L13, BCL9, BRAP, BRWD1,
BTBD7, BZW1, C13orf42, C1QBP, C2CD2, C6orf132, C8orf76, CABIN1, CAMKMT, CAMSAP1, CANT1, CASC3, CASKIN2, CBX6, CCNB2, CCNF, CCNL1, CCSER1, CCT7, CD3G, CDC123, CDC25A, CDC37, CDC42BPB, CDC73,
CDCA7, CDK16, CDK6, CELSR3, CENPQ, CENPV, CERKL, CHMP3, CHPF, CHRAC1, CHUK, CIZ1, CLDN4, CLIP2, CLMN, CLNS1A, CLP1, CMTM6, CMYA5, CNOT4, CNOT9, COG7, COL7A1, COMMD8, COPS3,
COPZ1, COQ8A, COX19, CRB3, CRCP, CREB3, CREBBP, CREBZF, CRIM1, CRTC2, CRTC3, CRYBA4, CRYZ, CSNK1G1, CSNK2A2, CTBP1, CTDSP1, CTSB, CUTA, CUX1, CXCL5, CXCL8, CXXC1, DAB1, DAB2IP,
DAGLB, DAP, DAXX, DCAF7, DCBLD1, DCLRE1A, DCTN2, DCUN1D1, DDA1, DDB1, DDI2, DDN, DDX39B, DDX3X, DDX55, DENND5B, DENND6A, DHCR24, DHX15, DHX32, DHX40, DIS3L2, DLG5, DLGAP4, DLGAP5,
DMAC2, DNAJC11, DNASE2, DNMBP, DNTTIP1, DR1, DSN1, DSTYK, DUSP11, DVL3, DYNLT1, E2F2, E2F4, ECE1, EDEM2, EEF1D, EEF2, EEIG2, EFNA1, EFNA3, EHF, EIF3A, EIF3B, EIF5A, ELAVL1,
ELAVL2, ELFN2, ELMOD3, ELOC, ELOVL1, ELOVL6, EMC4, EMC9, EMD, EML4, ENDOD1, ENO1, ENSG00000270299, ENSG00000286268, ENTREP3, ERBIN, EREG, ERGIC3, ERH, ERRFI1, ESPL1, ETHE1, ETV3, EWSR1, EXO1,
FADS3, FAM120A, FAM171B, FAM20B, FAM219A, FBL, FBXL16, FCGR2A, FEN1, FERMT3, FGF2, FHIP2A, FLT1, FOXC1, FOXK1, FOXK2, FOXP4, FOXRED2, FRS2, FUT8, GATAD2A, GCC1, GEMIN4, GHR, GINS3,
GLA, GLTP, GLUD1, GNAI2, GNB3, GOLT1B, GON4L, GOSR1, GPAT4, GPD1L, GPI, GRHPR, GRIN2D, GRK4, GRPEL2, GRWD1, GSPT1, GTF3C4, GUCA1B, H2AZ1, H3-3B, H4C14, HADHB, HAPSTR1, HAS3,
HCFC1, HDAC1, HDAC2, HDGFL2, HEATR6, HES4, HIC2, HIF1A, HINT3, HIP1, HIVEP3, HLTF, HM13, HMGA1, HMGXB4, HNRNPA2B1, HNRNPC, HOXA9, HOXC8, HRAS, HSBP1, HSP90B1, HSPA5, HSPA9, ID3,
IER5, IFNGR2, IGHMBP2, IL12RB2, IL6ST, INA, INO80, INSR, INTS5, IQCB1, IQCE, IRF2BP1, ISL2, ITGB1, ITGB4, ITM2B, ITPRIP, JAG1, JMY, JPT1, JUP, KBTBD6, KBTBD7, KCNN3, KHNYN,
KHSRP, KIF18B, KIFC1, KLC1, KLF13, KLHL21, KLHL25, KPNA6, LAMB2, LARP6, LAS1L, LASP1, LCOR, LDLR, LGMN, LIF, LIMD1, LINGO1, LIPG, LMNA, LMNB2, LRP5, LRPPRC, LRRC8C, LRRN1,
LSM11, LUC7L2, LUZP1, LZIC, M6PR, MAD2L1BP, MAFK, MAGEA12, MALL, MAML1, MAP2K3, MAP3K2, MAP3K20, MAP3K4, MAPK1IP1L, MARS2, MASP1, MCL1, MCM10, MCM3, MCMBP, MDM2, MECP2, MED19, MED20,
MED24, MED29, MEGF8, METTL16, METTL25, MFN2, MIP, MMD, MMP14, MMS22L, MOSMO, MRPL21, MRPL3, MRPL51, MRPS2, MRPS25, MSMO1, MST1R, MTDH, MTHFD1L, MXD1, MYBPC1, MYH13, MYH2, MYO1E,
NALF2, NASP, NBL1, NCAPD3, NCOR1, NCOR2, NDUFAF8, NDUFV1, NECTIN2, NEURL4, NFKBIA, NFRKB, NIP7, NMT1, NOP56, NOTCH2, NPAS2, NR2F2, NRDE2, NRM, NUDT14, NUP58, NXPH4, OAS3, OAZ2,
OLR1, OR13C8, OSBPL7, OTUD5, OTUD7B, OXA1L, PABPC1, PAFAH1B2, PAK2, PALLD, PANK2, PATL1, PAX6, PAXIP1, PCBP4, PCNX3, PDIA3, PDP1, PDXK, PER1, PER2, PEX11B, PHB2, PHC3, PHF7,
PHLDA2, PHLPP2, PI4K2B, PIDD1, PIEZO1, PIGB, PIGO, PIGU, PIGV, PIK3CA, PIKFYVE, PIP4P1, PKM, PLCD3, PLCXD2, PLEKHA6, PLOD3, PMP22, PMPCA, PMPCB, POC5, POLD3, POLR1B, POLR2A, POLR3D,
PPAN-P2RY11, PPIL2, PPP2R2A, PPP4R3A, PRELID1, PRKAA1, PRKAR1A, PRKD2, PRMT2, PRPF38A, PRR14L, PRRC2A, PSMC4, PSMC5, PSMD3, PSMD5, PTBP1, PTCD3, PTN, PTPA, PTPN11, PTPRS, PTRH2, PUS3, PVR,
PXMP4, QARS1, QPCTL, RAB11FIP4, RAB1A, RAB24, RAB2B, RABEP1, RAD9A, RAI1, RAPH1, RASSF3, RBM26, RBM5, RC3H1, RCOR3, RCSD1, RDH11, RDX, REEP4, REPIN1, RERE, REXO4, RFC5, RGS2,
RIMS4, RLIM, RMDN3, RMND5A, RNF111, RNF138, RNF141, RNF19A, RNF2, RNF207, RNF26, RNF38, RPF2, RPL18, RPL23, RPL24, RPL27A, RPL28, RPL3, RPL6, RPL7A, RPL8, RPN2, RPRD1A, RPRD2,
RPS6, RPS6KA5, RPTOR, RRP12, RTN3, RUSC1, RXFP1, SACK1H, SACS, SAP130, SAT1, SAT2, SBDS, SBF1, SBNO1, SCARB1, SCRIB, SDHA, SEC23A, SEPTIN9, SERTAD2, SESN2, SETDB2, SEZ6L2, SF1,
SF3A3, SGMS1, SH2B1, SHARPIN, SIRAL2, SIRT2, SLC11A2, SLC16A9, SLC25A31, SLC25A5, SLC35A2, SLC35C1, SLC35D1, SLC35E1, SLC35E2B, SLC38A1, SLC39A1, SLC39A14, SLC41A1, SLC45A4, SLC4A2, SLCO4A1, SMARCB1, SMARCC2, SMC2,
SMC3, SMCO4, SMG7, SMNDC1, SMURF1, SNAP47, SNRK, SNRNP40, SNRPA, SNX11, SNX12, SNX24, SOS1, SOWAHB, SPCS1, SPEM1, SPEN, SPIRE1, SPTY2D1, SRA1, SREK1, SRFBP1, SRM, SRP14, SSH2,
ST14, ST3GAL1, ST3GAL6, ST6GALNAC6, STAG2, STAT5B, STC2, STIP1, STK11, STK38, STS, STX16, SUB1, SUCO, SUN1, SUV39H2, SVIL, TAF6, TARS2, TASOR, TBCCD1, TCF20, TCF3, TCFL5, TCP10L,
TCTN3, TENT4B, TERF2IP, TFAP2A, TFIP11, TGOLN2, THAP4, THAP7, TICAM1, TIFA, TIMM17A, TIMM50, TIPE1, TLL2, TLN1, TM9SF4, TMBIM1, TMBIM6, TMED10, TMED9, TMEM109, TMEM18, TMEM184B, TMEM201, TMEM267,
TMEM268, TMEM33, TMEM39A, TMEM39B, TMEM54, TMEM64, TMEM94, TMUB2, TNRC18, TNRC6A, TOB2, TOM1L2, TOMM70, TOP1, TOP3A, TPBG, TPM2, TPX2, TRAF3, TRAM1, TRAM2, TRIM26, TRIM28, TRIM35, TRIM59,
TRIM8, TRIP10, TRIP12, TRMT10A, TSG101, TSLIG3A, TSPYL1, TUBB, TUFT1, TULP4, TXN2, TXNDC16, UAP1L1, UBB, UBC, UBE2D3, UBE2E1, UBE2V2, UBE3C, UBFD1, UBXN2B, UNC45A, UNKL, UQCRB, UQCRC1,
UQCRC2, UROS, USF3, USP1, USP18, USP3, USP36, USP47, UTP25, VAPA, VCL, VEGFA, VGLL4, VKORC1L1, VPS37B, WAPL, WBP1L, WDR33, WDR36, WDR44, WDR48, WDR55, WDR90, WDTC1, WEE1,
WNK2, WWTR1, XPO4, XRCC5, YRDC, YWHAZ, ZBED10P, ZBTB17, ZBTB40, ZBTB7A, ZC3H10, ZC3H18, ZDHHC3, ZDHHC6, ZFAND1, ZFP36L1, ZHX1, ZKSCAN2, ZKSCAN3, ZMAT3, ZNF133, ZNF207, ZNF324, ZNF346, ZNF410,
ZNF430, ZNF562, ZNF576, ZNF592, ZNF646, ZNF680, ZNF714, ZNF764, ZNF766, ZNF777, ZNF827, ZNF85, ZNFX1, ZXDB

Targets supported by PAR-CLIP, Western Blot (1):
CDH1

Targets supported by PAR-CLIP, Western Blot, qPCR (1):
- CCNB1 (cyclin B1)

Targets supported by PAR-CLIP, qCLASH (1):
FOS

Targets supported by Western Blot (1):
VIM

Targets supported by Western Blot, qPCR (1):
- CCNA2 (cyclin A2)

Targets supported by qCLASH (1):
NOL4L
